Organism: Homo sapiens
Source: Gene Ontology annotations
Aspect: biological process
Evidence codes: IBA biological aspect of ancestor; IDA direct assay; IEA electronic annotation; TAS traceable author statement

Genes annotated directly (3):
- SLC35C1 (solute carrier family 35 member C1): involved in, IEA
- GFUS (GDP-L-fucose synthase): involved in, TAS PMID:11698403; IDA PMID:9525924; IEA
- GMDS (GDP-mannose 4,6-dehydratase): involved in, IDA PMID:9525924; IBA; IEA

GO term: 'de novo' GDP-L-fucose biosynthetic process
The chemical reactions and pathways resulting in the formation of GDP-L-fucose from GDP-D-mannose via GDP-4-dehydro-6-deoxy-D-mannose, requiring the functions of GDP-mannose 4,6-dehydratase (EC:4.2.1.47) and GDP-L-fucose synthase (EC:1.1.1.271).
Identifier: GO:0042351
Synonyms: 'de novo' GDP-L-fucose anabolism; 'de novo' GDP-L-fucose biosynthesis; 'de novo' GDP-L-fucose formation; 'de novo' GDP-L-fucose synthesis; GDP-L-fucose biosynthesis, de novo pathway; GDP-L-fucose biosynthetic process, de novo pathway
Parent terms: is a GDP-mannose metabolic process; is a GDP-L-fucose biosynthetic process
